Gene set: meloxicam
Species: Homo sapiens
Database: Harmonizome dataset CTD Gene-Chemical Interactions
Link: http://ctdbase.org/detail.go?type=chem&acc=C065757
Set type: chemical
Association: gene-chemical associations by manual literature curation
Measurement: association by literature curation

Genes (17):
TNF, BAX, IL6, PARK7, APP, GCLC, CAT, PCNA, PTGS2, BDKRB1, KNG1, NFE2L2, CHAT, CASP3, SELL, ABCC4, ABCB1
